Gene list: RNAi enhanced WBPhenotype:0001258
Species: Caenorhabditis elegans
Database: WormEnrichr library Phenotypes WormBase 2018
Set type: genes associated with a phenotype

Genes (25):
age-1, alg-1, daf-2, daf-7, dcr-1, dpl-1, egl-8, ergo-1, eri-1, eri-11, eri-12, eri-3, eri-5, eri-6, eri-7, eri-9, itr-1, lin-15A, lin-15B, lin-35, lin-9, nrde-3, prg-1, rrf-3, T23G7.2
